Cell type: Lymphocyte cells, Thymus
Species: Homo sapiens
Database: singleCellBase
Subtypes: Innate lymphoid cells (ILCs)
Papers: A cell atlas of Human thymic development defines T cell repertoire formation
Tissue: Thymus

Markers, PMID 32079746 (20):
- AREG (amphiregulin)
- CD52 (CD52 molecule)
- DLL1 (delta like canonical Notch ligand 1)
- IL4I1 (interleukin 4 induced 1)
- IL7R (interleukin 7 receptor)
- JAML (junction adhesion molecule like)
- KIT (KIT proto-oncogene, receptor tyrosine kinase)
- KLRB1 (killer cell lectin like receptor B1)
- KRT86 (keratin 86)
- LINC00299 (long independently transcribed non-coding RNA 299)
- LST1 (leukocyte specific transcript 1)
- LTB (lymphotoxin beta)
- NFKBIA (NFKB inhibitor alpha)
- S100A4 (S100 calcium binding protein A4)
- SLC16A3 (solute carrier family 16 member 3)
- TEX30 (testis expressed 30)
- TMIGD2 (transmembrane and immunoglobulin domain containing 2)
- TNFRSF25 (TNF receptor superfamily member 25)
- TRDC (T cell receptor delta constant)
- ZBTB16 (zinc finger and BTB domain containing 16)
